# regulation of cell cycle

Organism: Arabidopsis thaliana
Source: Gene Ontology annotations
Aspect: biological process
Evidence codes: IBA biological aspect of ancestor; IEA electronic annotation; IEP expression pattern; IGI genetic interaction; IMP mutant phenotype; ISS sequence or structural similarity; TAS traceable author statement

Any process that modulates the rate or extent of progression through the cell cycle.

Genes annotated directly (29):
- AE7 (MIP18 family protein (DUF59)): acts upstream of or within, IMP PMID:21070412
- AT1G22270 (Trm112p-like protein): acts upstream of or within, IMP PMID:19929876
- ATXR5 (TRITHORAX-RELATED PROTEIN 5): acts upstream of or within, IEP PMID:16771839 | involved in, IEA
- ATXR6 (TRITHORAX-RELATED PROTEIN 6): acts upstream of or within, IEP PMID:16771839 | involved in, IEA
- CDKB1;2 (cyclin-dependent kinase B1;2): acts upstream of or within, TAS PMID:11089864
- CDKD1;1 (cyclin-dependent kinase D1;1): acts upstream of or within, TAS PMID:16024551 | involved in, IBA
- CDKD1;3 (cyclin-dependent kinase D1;3): acts upstream of or within, TAS PMID:16024551 | involved in, IBA
- CKA1 (casein kinase alpha 1): acts upstream of or within, IEP PMID:22487192 | involved in, IBA
- CKA2 (casein kinase II, alpha chain 2): acts upstream of or within, IEP PMID:22487192 | involved in, IBA
- CKA3 (Protein kinase superfamily protein): acts upstream of or within, IEP PMID:22487192 | involved in, IBA
- CKS1 (cyclin-dependent kinase-subunit 1): acts upstream of or within, IMP PMID:11319029
- CYCD7;1 (CYCLIN D7;1): acts upstream of or within, IMP PMID:22412186
- CYCJ18 (cyclin J18): acts upstream of or within, TAS PMID:11389963
- DRNL (DORNROSCHEN-like protein): acts upstream of or within, IMP PMID:17056621
- E2F1 (E2F transcription factor 1): acts upstream of or within, IMP PMID:34859915
- E2F3 (E2F transcription factor 3): acts upstream of or within, IMP PMID:34859915
- EDA35 (temperature sensing protein-like protein): acts upstream of or within, IMP PMID:30484867
- EMB2757 (Transducin/WD40 repeat-like superfamily protein): involved in, IMP PMID:22345493
- GRXS17 (thioredoxin family protein): acts upstream of or within, IEP PMID:21515673
- PCNA1 (proliferating cellular nuclear antigen 1): acts upstream of or within, ISS PMID:12631321
- PIN1AT (peptidylprolyl cis/trans isomerase, NIMA-interacting 1): acts upstream of or within, TAS PMID:11118438
- RBR1 (retinoblastoma-related 1): acts upstream of or within, IMP PMID:15201912 | involved in, IEA
- RHF1A (RING-H2 group F1A): acts upstream of or within, IGI with RHF2A PMID:18552199
- RHF2A (RING-H2 group F2A): acts upstream of or within, IGI with RHF1A PMID:18552199
- RKP (uncharacterized protein): acts upstream of or within, IMP PMID:19000158
- RNR2A (ribonucleotide reductase 2A): acts upstream of or within, IMP PMID:16399800
- RPN1A (26S proteasome regulatory subunit S2 1A): acts upstream of or within, IMP PMID:16169895
- SUV2 (protein dimerization): involved in, IMP PMID:19619158; IMP PMID:28556304
- TSO2 (Ferritin/ribonucleotide reductase-like family protein): acts upstream of or within, IMP PMID:16399800

Genes annotated directly: involved in, IBA (8):
- ALY1 (protein ALWAYS EARLY 1)
- AT1G26330 (DNA binding protein)
- ALY3 (DNA binding protein)
- CSN5A (COP9 signalosome 5A)
- CAK4 (CDK-activating kinase 4)
- CSN5B (COP9-signalosome 5B)
- ALY2 (ALWAYS EARLY 2)
- AT2G23070 (Protein kinase superfamily protein)

Genes annotated directly: involved in, IEA (18):
AT1G67580, AT2G32710, AT4G19110, AT5G45430, AT5G63370, CAK1AT, CDKC2, CDKC;1, CDKE;1, DPA, DPB, ICK1, ICK3, ICK5, ICK6, KRP2, KRP6, MHK

Further genes annotated to more specific terms (150):
- ABP1 (endoplasmic reticulum auxin binding protein 1)
- APC10 (anaphase promoting complex 10)
- APC11 (anaphase-promoting complex/cyclosome 11)
- APC2
- APC6 (anaphase promoting complex 6)
- APC7 (tetratricopeptide repeat (TPR)-containing protein)
- APC8 (anaphase-promoting complex subunit 8)
- APD1 (RING/U-box superfamily protein)
- APD2 (RING/U-box superfamily protein)
- APD3 (RING/U-box superfamily protein)
- APD4 (RING/U-box superfamily protein)
- ASF1B (anti- silencing function 1b)
- ASY1 (DNA-binding HORMA family protein)
- ASY3 (asynaptic protein)
- AT1G04650 (holliday junction resolvase)
- AT1G06590 (anaphase-promoting complex subunit)
- AT1G07500 (uncharacterized protein)
- AT1G08180 (cyclin-dependent kinase inhibitor)
- AT1G10690 (cyclin-dependent kinase inhibitor)
- AT1G12790 (DNA ligase-like protein)
- AT1G19880 (Regulator of chromosome condensation (RCC1) family protein)
- AT1G51355 (cyclin-dependent kinase inhibitor SMR3-like protein)
- AT1G52530 (Hus1-like protein)
- AT1G60783 (cyclin-dependent kinase inhibitor SMR2-like protein)
- AT1G63100 (GRAS family transcription factor)
- AT1G69400 (Transducin/WD40 repeat-like superfamily protein)
- AT1G77620 (P-loop containing nucleoside triphosphate hydrolases superfamily protein)
- AT2G04845 (Acyl-CoA N-acyltransferases (NAT) superfamily protein)
- AT2G20635 (protein kinase and Mad3-BUB1-I domain-containing protein)
- AT2G31580 (tRNAHis guanylyltransferase)
- AT2G37610 (uncharacterized protein)
- AT2G40430 (Nop53 protein)
- AT3G01015 (TPX2 (targeting protein for Xklp2) protein family)
- AT3G02820 (zinc knuckle (CCHC-type) family protein)
- AT3G02860 (zinc ion binding protein)
- AT3G08880 (plectin-like protein)
- AT3G14190 (uncharacterized protein)
- AT3G20898 (uncharacterized protein)
- AT3G27120 (P-loop containing nucleoside triphosphate hydrolases superfamily protein)
- AT3G56250 (uncharacterized protein)
- AT4G11990 (Cell cycle regulated microtubule associated protein)
- AT4G14970 (fanconi anemia group D2 protein)
- AT4G17760 (PCNA domain-containing protein)
- AT4G18490 (uncharacterized protein)
- AT4G22860 (Cell cycle regulated microtubule associated protein)
- AT4G24710 (pachytene checkpoint-like protein)
- AT4G32700 (MUS308 and mammalian DNA polymerase-like protein)
- AT4G36860 (LIM domain-containing protein)
- AT5G01570 (plectin-like protein)
- AT5G02220 (cyclin-dependent kinase inhibitor)
- AT5G02420 (cyclin-dependent kinase inhibitor SMR3-like protein)
- AT5G05510 (Mad3/BUB1 homology region 1)
- AT5G06830 (uncharacterized protein)
- AT5G07170 (Cell cycle regulated microtubule associated protein)
- AT5G12360 (uncharacterized protein)
- AT5G15510 (TPX2 (targeting protein for Xklp2) protein family)
- AT5G26640 (anaphase-promoting complex subunit 11 RING-H2 finger protein)
- AT5G37478 (TPX2 (targeting protein for Xklp2) protein family)
- AT5G39770 (Restriction endonuclease, type II-like superfamily protein)
- AT5G40460 (cyclin-dependent kinase inhibitor SMR3-like protein)
- AT5G44270 (TPX2 (targeting protein for Xklp2) protein family)
- AT5G52950 (LIM domain protein)
- AT5G62240 (Cell cycle regulated microtubule associated protein)
- AT5G63135 (transcription termination factor)
- AT5G63690 (Nucleic acid-binding, OB-fold-like protein)
- ATIM (timeless family protein)
- ATR (Ataxia telangiectasia-mutated and RAD3-like protein)
- ATRAD17 (RADIATION SENSITIVE 17)
- AtSPO22 (Tetratricopeptide repeat (TPR)-like superfamily protein)
- ATZW10 (centromere/kinetochore protein, putative (ZW10))
- AUR1 (ataurora1)
- AUR2 (ataurora2)
- AUR3 (ataurora3)
- BARD1 (breast cancer associated RING 1)
- BRCA1 (breast cancer susceptibility1)
- BUB3.1 (Transducin/WD40 repeat-like superfamily protein)
- BUB3.2 (Transducin/WD40 repeat-like superfamily protein)
- BUBR1 (BUB1-related (BUB1: budding uninhibited by benzymidazol 1))
- CCS52A2 (cell cycle switch protein 52 A2)
- CDC2 (cell division control 2)
- CDC27a (Tetratricopeptide repeat (TPR)-like superfamily protein)
- CDKB1;1 (cyclin-dependent kinase B1;1)
- CDKB2;1 (cyclin-dependent kinase B2;1)
- CDKB2;2 (cyclin-dependent kinase B2;2)
- CDT1A (CDT1-like protein A)
- CDT1B (CDT1-like protein B)
- COP13 (Proteasome component (PCI) domain protein)
- COP8 (Proteasome component (PCI) domain protein)
- CR4 (crinkly4)
- CYC3B (mitotic-like cyclin 3B from Arabidopsi)
- CYCA1;2 (CYCLIN A1;2)
- CYCA2;3 (CYCLIN A2;3)
- CYCA2;4 (Cyclin A2;4)
- DA1 (DA1)
- DAR2 (DA1-related protein 2)
- DEK1 (calpain-type cysteine protease family)
- DEL1 (DP-E2F-like 1)
- DRS1 (DROUGHT SENSITIVE 1)
- EMB2771 (E3 ubiquitin ligase)
- EME1A (essential meiotic endonuclease 1A)
- EME1B (essential meiotic endonuclease 1B)
- ERMO2 (Sec23/Sec24 protein transport family protein)
- ESP
- FANCM (DEAD/DEAH box RNA helicase family protein)
- FAS1 (chromatin assembly factor-1 (FASCIATA1) (FAS1))
- FBL17 (RNI-like superfamily protein)
- FLP (Duplicated homeodomain-like superfamily protein)
- GIF2 (GRF1-interacting factor 2)
- GTE4 (global transcription factor group E4)
- GTL1 (GT-2-like 1)
- HBT (CDC27 family protein)
- HPY2 (RING/U-box superfamily protein)
- HSBP (heat shock factor binding protein)
- HUB1 (histone mono-ubiquitination 1)
- LGO (LOSS OF GIANT CELLS FROM ORGANS)
- MAD1 (mitotic checkpoint family protein)
- MAD2 (DNA-binding HORMA family protein)
- MEE22 (maternal effect embryo arrest 22)
- ML2 (MEI2-like 2)
- ML3 (miscRNA)
- ML4 (MEI2-like 4)
- ML5 (MEI2-like protein 5)
- MRE11 (DNA repair and meiosis protein (Mre11))
- MSH2 (MUTS homolog 2)
- MSI1 (Transducin/WD40 repeat-like superfamily protein)
- MUS81 (Restriction endonuclease, type II-like superfamily protein)
- MYB100 (myb domain protein 100)
- MYB22 (myb domain protein 22)
- MYB3R-4 (myb domain protein 3r-4)
- MYB88 (myb domain protein 88)
- NBS1 (nijmegen breakage syndrome 1)
- NEDD1 (Transducin/WD40 repeat-like superfamily protein)
- OBP1 (OBF binding protein 1)
- PC-MYB1 (Homeodomain-like protein)
- PPK1 (putative protein kinase 1)
- RAD9 (cell cycle checkpoint control protein family)
- RRG (sporulation protein (DUF155))
- SGA2 (ASF1 like histone chaperone)
- SHR (GRAS family transcription factor)
- SIM (cyclin-dependent protein kinase inhibitor)
- SK9 (SKP1-like 9)
- SMT2 (sterol methyltransferase 2)
- SOG1 (NAC (No Apical Meristem) domain transcriptional regulator superfamily protein)
- TCTP (translationally controlled tumor protein)
- TPX2
- UBC19 (ubiquitin-conjugating enzyme19)
- UBC20 (ubiquitin-conjugating enzyme 20)
- UVI4 (uv-b-insensitive 4)
- UVI4-LIKE (UV-B-insensitive 4-like protein)
- WEE1 (WEE1-like kinase)

Identifier: GO:0051726
Synonyms: cell cycle modulation; cell cycle regulation; control of cell cycle progression; modulation of cell cycle progression; regulation of cell cycle progression; regulation of progression through cell cycle
Parent terms: is a regulation of cellular process
Regulates: regulates cell cycle
Child terms with annotated genes: regulation of mitotic cell cycle (65); regulation of cell cycle process (142); negative regulation of cell cycle (55); positive regulation of cell cycle (40); regulation of meiotic cell cycle (19)
